Organism: Homo sapiens
Source: Probes & Drugs

Targets (29):
- ABCB11 (ATP binding cassette subfamily B member 11): biochemical pActivity 4.54
- ADRA1A (adrenoceptor alpha 1A): cellular pActivity 4.89
- ADRA2B (adrenoceptor alpha 2B): biochemical pActivity 4.89
- CHRM1 (cholinergic receptor muscarinic 1): biochemical pActivity 5.2
- CYP1A2 (cytochrome P450 family 1 subfamily A member 2): biochemical pActivity 5.2
- CYP2C19 (cytochrome P450 family 2 subfamily C member 19): biochemical pActivity 6.7
- CYP2C9 (cytochrome P450 family 2 subfamily C member 9): biochemical pActivity 4.6
- CYP2D6 (cytochrome P450 family 2 subfamily D member 6 (gene/pseudogene)): biochemical pActivity 6.0
- CYP3A4 (cytochrome P450 family 3 subfamily A member 4): biochemical pActivity 5.2
- ESR1 (estrogen receptor 1): biochemical pActivity 4.6
- HIF1A (hypoxia inducible factor 1 subunit alpha): biochemical pActivity 4.95
- HRH1 (histamine receptor H1): biochemical pActivity 8.47
- HRH4 (histamine receptor H4): biochemical pActivity 6.4
- HTR2A (5-hydroxytryptamine receptor 2A): cellular pActivity 4.82
- HTR2B (5-hydroxytryptamine receptor 2B): cellular pActivity 6.17
- KCNH2 (potassium voltage-gated channel subfamily H member 2): biochemical pActivity 6.07
- LMNA (lamin A/C): biochemical pActivity 6.8
- NR1I2 (nuclear receptor subfamily 1 group I member 2): biochemical pActivity 4.96
- PDE4D (phosphodiesterase 4D): biochemical pActivity 4.55
- PGR (progesterone receptor): biochemical pActivity 5.04
- PKM (pyruvate kinase M1/2): biochemical pActivity 8.1
- RORC (RAR related orphan receptor C): biochemical pActivity 4.9
- SLC6A3 (solute carrier family 6 member 3): biochemical pActivity 4.62
- TRPC3 (transient receptor potential cation channel subfamily C member 3): blocker; biochemical pActivity 5.04; cellular pActivity 5.04
- TRPC4 (transient receptor potential cation channel subfamily C member 4): blocker; biochemical pActivity 5.19; cellular pActivity 5.19
- TRPC5 (transient receptor potential cation channel subfamily C member 5): blocker; biochemical pActivity 5.96; cellular pActivity 5.96
- TRPC6 (transient receptor potential cation channel subfamily C member 6): blocker; biochemical pActivity 5.89; cellular pActivity 4.95
- TRPC7 (transient receptor potential cation channel subfamily C member 7): cellular pActivity 4.58
- TSHR (thyroid stimulating hormone receptor): biochemical pActivity 4.9

Compound: CLEMIZOLE
